MRPS30 (Homo sapiens): relations recorded in curated interaction databases

MRPS30 interacts with ACAD9 (BioGRID) [PMID 32877691]; ARMC8 (BioGRID) [PMID 26186194]; ATAD3A (IntAct) [PMID 22453275]; ATAD3B (IntAct) [PMID 22453275]; AUH (BioGRID) [PMID 32877691]; AURKAIP1 (IntAct/BioGRID) [PMID 29568061, 32737313]; BCKDHA (BioGRID) [PMID 33961781]; C1QBP (BioGRID) [PMID 22904065, 32877691]; C8orf82 (BioGRID) [PMID 32877691]; C9orf78 (BioGRID) [PMID 35241646]; CCAT1 (BioGRID) [PMID 34431227]; CCDC90B (BioGRID) [PMID 32877691]; CFTR (IntAct/BioGRID) [PMID 26618866]; CHCHD1 (IntAct) [PMID 32737313]; CLPP (IntAct/BioGRID) [PMID 26186194, 28514442]; CS (BioGRID) [PMID 32877691]; CTCF (BioGRID) [PMID 35271311]; CYLD (BioGRID) [PMID 27591049]; CYP24A1 (BioGRID) [PMID 33961781]; DAP3 (IntAct) [PMID 32737313]; DARS2 (BioGRID) [PMID 33961781]; DDX28 (BioGRID) [PMID 26186194, 33961781]; ELAC2 (BioGRID) [PMID 26186194]; ELAVL1 (BioGRID) [PMID 29395067]; EXD2 (BioGRID) [PMID 32877691].
MRPS30 interacts with FAHD1 (BioGRID) [PMID 33961781]; FASTKD2 (BioGRID) [PMID 32877691]; FASTKD5 (BioGRID) [PMID 32877691]; FGF8 (IntAct/BioGRID) [PMID 28514442]; FOXB1 (IntAct/BioGRID) [PMID 25609649]; FOXL1 (IntAct/BioGRID) [PMID 25609649]; GADD45GIP1 (IntAct/BioGRID) [PMID 25278503, 26186194, 28514442, 28892042, 32737313, 33961781]; GATB (BioGRID) [PMID 33961781]; GATD3 (BioGRID) [PMID 32877691]; GFM1 (IntAct/BioGRID) [PMID 32737313, 32877691]; GFM2 (BioGRID) [PMID 32877691]; GLI4 (BioGRID) [PMID 33961781]; GNL3 (BioGRID) [PMID 33961781]; GRSF1 (BioGRID) [PMID 32877691]; GTPBP10 (IntAct/BioGRID) [PMID 26186194, 28514442, 33961781]; H1-7 (BioGRID) [PMID 33961781]; H2AC20 (BioGRID) [PMID 33961781]; HERC2 (BioGRID) [PMID 33961781]; HINT2 (BioGRID) [PMID 32877691]; HNF4A (BIND) [PMID 14988562]; HNRNPA1 (BioGRID) [PMID 25324306]; HNRNPD (BioGRID) [PMID 35271311]; HNRNPL (BioGRID) [PMID 35271311]; HNRNPU (BioGRID) [PMID 33961781]; HSCB (IntAct/BioGRID) [PMID 28380382].
MRPS30 interacts with HSPD1 (IntAct/BioGRID) [PMID 28514442, 29568061]; IGF2BP1 (BioGRID) [PMID 35271311]; IVD (BioGRID) [PMID 33961781]; KIF14 (BioGRID) [PMID 31586073]; LARP7 (BioGRID) [PMID 26725010, 29845934]; LARS2 (BioGRID) [PMID 33961781]; LIN28A (BioGRID) [PMID 33961781]; LRPPRC (BioGRID) [PMID 32877691]; LSM14A (BioGRID) [PMID 35271311]; LTK (IntAct/BioGRID) [PMID 35384245]; LTN1 (BioGRID) [PMID 29540532]; MALSU1 (IntAct/BioGRID) [PMID 26186194, 28514442, 28892042, 33961781]; MCUB (BioGRID) [PMID 32877691]; MCUR1 (BioGRID) [PMID 32877691]; MDH2 (BioGRID) [PMID 32877691]; MEPCE (BioGRID) [PMID 29845934]; METTL15 (BioGRID) [PMID 32877691]; METTL17 (BioGRID) [PMID 32877691]; MEX3C (BioGRID) [PMID 26471122]; MGST3 (IntAct) [PMID 29568061]; MIEF1 (IntAct) [PMID 28892042]; MMGT1 (BioGRID) [PMID 27342126]; MRM1 (BioGRID) [PMID 29568061]; MRM3 (IntAct/BioGRID) [PMID 22939629, 26186194, 28514442, 33961781]; MRPL1 (IntAct/BioGRID) [PMID 26186194, 28514442, 33961781].
MRPS30 interacts with MRPL10 (IntAct/BioGRID) [PMID 25278503, 26186194, 28514442, 28892042, 32737313, 33961781]; MRPL11 (IntAct/BioGRID) [PMID 25278503, 26186194, 28514442, 28892042, 32737313, 32877691 and 1 more]; MRPL12 (IntAct/BioGRID) [PMID 26186194, 28514442, 32737313, 33961781]; MRPL13 (IntAct/BioGRID) [PMID 25278503, 26186194, 28514442, 28892042, 32737313, 33961781]; MRPL14 (IntAct/BioGRID) [PMID 25278503, 26186194, 28514442, 28892042, 32737313, 33961781]; MRPL15 (IntAct/BioGRID) [PMID 25278503, 26186194, 28514442, 28892042, 32737313, 33961781]; MRPL16 (IntAct/BioGRID) [PMID 25278503, 26186194, 28514442, 28892042, 32737313, 33961781]; MRPL17 (IntAct/BioGRID) [PMID 25278503, 26186194, 28514442, 28892042, 32737313, 33961781]; MRPL18 (IntAct/BioGRID) [PMID 25278503, 26186194, 28514442, 28892042, 33961781]; MRPL19 (IntAct/BioGRID) [PMID 25278503, 26186194, 28514442, 28892042, 32737313, 33961781]; MRPL2 (IntAct/BioGRID) [PMID 25278503, 26186194, 28514442, 28892042, 32737313, 33961781]; MRPL20 (IntAct/BioGRID) [PMID 25278503, 26186194, 28514442, 28892042, 32737313, 33961781]; MRPL21 (IntAct/BioGRID) [PMID 25278503, 26186194, 28514442, 28892042, 32737313, 33961781]; MRPL22 (IntAct/BioGRID) [PMID 25278503, 26186194, 28514442, 28892042, 33961781]; MRPL23 (IntAct/BioGRID) [PMID 25278503, 26186194, 28514442, 28892042, 32737313, 33961781]; MRPL24 (IntAct/BioGRID) [PMID 25278503, 26186194, 28514442, 28892042, 32737313, 33961781]; MRPL27 (IntAct/BioGRID) [PMID 25278503, 26186194, 28514442, 28892042, 32737313, 33961781]; MRPL28 (IntAct/BioGRID) [PMID 25278503, 26186194, 26344197, 28514442, 28892042, 32737313 and 1 more]; MRPL3 (IntAct/BioGRID) [PMID 25278503, 26186194, 28514442, 28892042, 32737313, 33961781]; MRPL30 (IntAct/BioGRID) [PMID 25278503, 26186194, 28514442, 28892042, 32737313, 33961781]; MRPL32 (IntAct/BioGRID) [PMID 25278503, 26186194, 28514442, 28892042, 32737313, 33961781]; MRPL33 (IntAct/BioGRID) [PMID 25278503, 26186194, 28514442, 28892042, 32737313, 33961781]; MRPL34 (IntAct/BioGRID) [PMID 25278503, 26186194, 28514442, 28892042, 32737313, 33961781]; MRPL35 (IntAct/BioGRID) [PMID 25278503, 26186194, 28514442, 28892042, 32737313, 33961781]; MRPL36 (IntAct) [PMID 25278503, 28892042, 32737313].
MRPS30 interacts with MRPL37 (IntAct/BioGRID) [PMID 25278503, 26186194, 28514442, 28892042, 32737313, 33961781]; MRPL38 (IntAct/BioGRID) [PMID 25278503, 26186194, 28514442, 28892042, 32737313, 33961781]; MRPL39 (IntAct/BioGRID) [PMID 25278503, 26186194, 28514442, 28892042, 32737313, 33961781]; MRPL4 (IntAct/BioGRID) [PMID 25278503, 26186194, 28514442, 28892042, 32737313, 33961781]; MRPL40 (IntAct/BioGRID) [PMID 25278503, 26186194, 28514442, 28892042, 32737313, 33961781]; MRPL41 (IntAct/BioGRID) [PMID 25278503, 26186194, 28514442, 28892042, 32737313, 33961781]; MRPL42 (IntAct/BioGRID) [PMID 25278503, 26186194, 28514442, 28892042, 32737313, 33961781]; MRPL43 (IntAct/BioGRID) [PMID 25278503, 26186194, 28514442, 28892042, 32737313, 33961781]; MRPL44 (IntAct/BioGRID) [PMID 25278503, 26186194, 28514442, 28892042, 32737313, 33961781]; MRPL45 (IntAct/BioGRID) [PMID 25278503, 26186194, 28514442, 28892042, 32737313, 33961781]; MRPL46 (IntAct/BioGRID) [PMID 25278503, 26186194, 28514442, 28892042, 32737313, 33961781]; MRPL47 (IntAct/BioGRID) [PMID 25278503, 26186194, 28514442, 28892042, 32737313, 33961781]; MRPL48 (IntAct/BioGRID) [PMID 25278503, 26186194, 28514442, 28892042, 32737313, 33961781]; MRPL49 (IntAct/BioGRID) [PMID 25278503, 26186194, 28514442, 28892042, 32737313, 33961781]; MRPL50 (IntAct/BioGRID) [PMID 25278503, 26186194, 26496610, 28514442, 28892042, 32737313 and 1 more]; MRPL51 (IntAct/BioGRID) [PMID 25278503, 26186194, 28514442, 28892042, 32737313, 33961781]; MRPL52 (IntAct/BioGRID) [PMID 25278503, 26186194, 28514442, 28892042, 33961781]; MRPL53 (IntAct/BioGRID) [PMID 25278503, 26186194, 28514442, 28892042, 32737313, 33961781]; MRPL54 (IntAct/BioGRID) [PMID 28892042, 32737313, 33961781]; MRPL55 (IntAct/BioGRID) [PMID 26186194, 28514442, 28892042, 32737313, 33961781]; MRPL57 (IntAct/BioGRID) [PMID 25278503, 26186194, 28514442, 28892042, 32737313, 33961781]; MRPL58 (IntAct/BioGRID) [PMID 20186120, 25278503, 26186194, 28514442, 28892042, 32737313 and 2 more]; MRPL9 (IntAct/BioGRID) [PMID 25278503, 26186194, 26496610, 28514442, 28892042, 32737313 and 1 more]; MRPS10 (IntAct) [PMID 32737313]; MRPS11 (IntAct) [PMID 32737313].
MRPS30 interacts with MRPS12 (IntAct/BioGRID) [PMID 32737313, 32877691]; MRPS14 (IntAct) [PMID 32737313]; MRPS15 (IntAct) [PMID 32737313]; MRPS16 (IntAct) [PMID 32737313]; MRPS17 (IntAct/BioGRID) [PMID 32737313, 33961781]; MRPS18A (IntAct/BioGRID) [PMID 25278503, 26186194, 28514442, 28892042, 32737313, 33961781]; MRPS18B (IntAct) [PMID 32737313]; MRPS18C (IntAct) [PMID 32737313]; MRPS2 (IntAct) [PMID 32737313]; MRPS21 (IntAct) [PMID 32737313]; MRPS22 (IntAct) [PMID 32737313]; MRPS23 (IntAct) [PMID 32737313]; MRPS24 (IntAct) [PMID 32737313]; MRPS25 (IntAct) [PMID 32737313]; MRPS26 (IntAct/BioGRID) [PMID 32737313, 32877691]; MRPS27 (IntAct) [PMID 32737313]; MRPS28 (IntAct) [PMID 32737313]; MRPS31 (IntAct) [PMID 32737313]; MRPS33 (IntAct) [PMID 32737313]; MRPS34 (IntAct) [PMID 32737313]; MRPS35 (IntAct) [PMID 32737313]; MRPS5 (IntAct) [PMID 32737313]; MRPS6 (IntAct) [PMID 32737313]; MRPS7 (IntAct) [PMID 32737313]; MRPS9 (IntAct) [PMID 32737313].
MRPS30 interacts with MRRF (BioGRID) [PMID 32877691]; MSI1 (BioGRID) [PMID 33961781]; MTG1 (BioGRID) [PMID 32877691]; MTG2 (BioGRID) [PMID 32877691]; MTIF2 (BioGRID) [PMID 32877691]; MTIF3 (BioGRID) [PMID 32877691]; MTNAP1 (BioGRID) [PMID 32877691]; MTRES1 (BioGRID) [PMID 32877691]; MTRF1 (BioGRID) [PMID 32877691]; MTRF1L (BioGRID) [PMID 32877691]; MTRFR (BioGRID) [PMID 32877691]; NDUFAB1 (IntAct/BioGRID) [PMID 28892042, 33961781]; NGRN (BioGRID) [PMID 32877691]; NPM1 (BioGRID) [PMID 23402259]; OXA1L (BioGRID) [PMID 33961781]; PDK1 (IntAct/BioGRID) [PMID 29568061]; PLEKHA4 (BioGRID) [PMID 31091453]; PMPCA (IntAct/BioGRID) [PMID 26186194, 28514442, 32877691]; PMPCB (BioGRID) [PMID 32877691]; PPOX (BioGRID) [PMID 33961781]; PRKN (BioGRID) [PMID 35256949, 35509820]; PRNP (BioGRID) [PMID 36543142]; PRORP (BioGRID) [PMID 33961781]; PRRC2A (BioGRID) [PMID 29395067]; PTCD3 (IntAct) [PMID 32737313].
MRPS30 interacts with PTPN11 (IntAct) [PMID 35384245]; RARA (BioGRID) [PMID 23402259]; RBFOX3 (BioGRID) [PMID 26186194]; RBMS2 (BioGRID) [PMID 33961781]; RBMS3 (BioGRID) [PMID 33961781]; RECQL4 (BioGRID) [PMID 29229926]; RER1 (BioGRID) [PMID 35271311]; RHOG (BioGRID) [PMID 31871319]; RPL10 (BioGRID) [PMID 33961781]; RPL13 (BioGRID) [PMID 26186194, 33961781]; RPL13A (BioGRID) [PMID 33961781]; RPL17 (BioGRID) [PMID 33961781]; RPL19 (BioGRID) [PMID 33961781]; RPL23A (BioGRID) [PMID 33961781]; RPL26 (BioGRID) [PMID 33961781]; RPL26L1 (IntAct/BioGRID) [PMID 26186194, 28514442, 33961781]; RPL27A (BioGRID) [PMID 33961781]; RPL35 (BioGRID) [PMID 33961781]; RPL36AL (IntAct/BioGRID) [PMID 26186194, 28514442, 33961781]; RPL37 (BioGRID) [PMID 33961781]; RPL6 (BioGRID) [PMID 26186194]; RPS8 (IntAct/BioGRID) [PMID 26186194, 28514442, 33961781]; RPS9 (BioGRID) [PMID 33961781]; RPUSD3 (BioGRID) [PMID 32877691]; RPUSD4 (BioGRID) [PMID 32877691].
MRPS30 interacts with SARDH (BioGRID) [PMID 33961781]; SIRT4 (IntAct) [PMID 25525879]; SLC16A11 (IntAct) [PMID 28666119]; SLC25A3 (BioGRID) [PMID 22939629]; SLIRP (BioGRID) [PMID 32877691]; SMAD9 (HPRD) [PMID 15231748]; SNRNP70 (BioGRID) [PMID 29802200]; SRSF3 (BioGRID) [PMID 33961781]; SRSF4 (BioGRID) [PMID 33961781]; SSBP1 (IntAct/BioGRID) [PMID 22453275, 32877691]; TACO1 (BioGRID) [PMID 32877691]; TARS2 (BioGRID) [PMID 33961781]; TBRG4 (BioGRID) [PMID 32877691]; THAP3 (BioGRID) [PMID 33961781]; TMEM70 (BioGRID) [PMID 32877691]; TRIM28 (BioGRID) [PMID 29955894]; TRIM67 (BioGRID) [PMID 36215168]; TRMT61B (IntAct/BioGRID) [PMID 29568061]; TRUB2 (BioGRID) [PMID 26186194, 32877691]; TSFM (BioGRID) [PMID 32877691]; TUFM (BioGRID) [PMID 32877691]; UTP23 (BioGRID) [PMID 33961781]; VPS26B (IntAct/BioGRID) [PMID 26496610]; VWA8 (BioGRID) [PMID 32877691]; YARS2 (BioGRID) [PMID 33961781].
MRPS30 interacts with YBX1 (BioGRID) [PMID 33961781]; YBX2 (BioGRID) [PMID 33961781]; YKT6 (BioGRID) [PMID 31536960]; ZC3HAV1 (BioGRID) [PMID 29395067]; ZMYND19 (IntAct/BioGRID) [PMID 26186194, 28514442, 33961781].
MRPS30 is in a complex with DAP3 (CORUM) [PMID 14681386]; GADD45GIP1 (IntAct) [PMID 14681455, 25838379, 26789594, 27023846]; KGD4 (CORUM) [PMID 14681386]; LACTB (CORUM) [PMID 14681386]; MRPL1 (IntAct/CORUM) [PMID 14681386, 14681455, 25838379, 26789594, 27023846]; MRPL10 (IntAct/CORUM) [PMID 14681386, 14681455, 25838379, 26789594, 27023846]; MRPL11 (IntAct/CORUM) [PMID 14681386, 14681455, 25838379, 26789594, 27023846]; MRPL12 (IntAct/CORUM) [PMID 14681386, 14681455, 25838379, 26789594, 27023846]; MRPL13 (IntAct/CORUM) [PMID 14681386, 14681455, 25838379, 26789594, 27023846]; MRPL14 (IntAct/CORUM) [PMID 14681386, 14681455, 25838379, 26789594, 27023846]; MRPL15 (IntAct/CORUM) [PMID 14681386, 14681455, 25838379, 26789594, 27023846]; MRPL16 (IntAct/CORUM) [PMID 14681386, 14681455, 25838379, 26789594, 27023846]; MRPL17 (IntAct/CORUM) [PMID 14681386, 14681455, 25838379, 26789594, 27023846]; MRPL18 (IntAct/CORUM) [PMID 14681386, 14681455, 25838379, 26789594, 27023846]; MRPL19 (IntAct/CORUM) [PMID 14681386, 14681455, 25838379, 26789594, 27023846]; MRPL2 (IntAct/CORUM) [PMID 14681386, 14681455, 25838379, 26789594, 27023846]; MRPL20 (IntAct/CORUM) [PMID 14681386, 14681455, 25838379, 26789594, 27023846]; MRPL21 (IntAct/CORUM) [PMID 14681386, 14681455, 25838379, 26789594, 27023846]; MRPL22 (IntAct/CORUM) [PMID 14681386, 14681455, 25838379, 26789594, 27023846]; MRPL23 (IntAct/CORUM) [PMID 14681386, 14681455, 25838379, 26789594, 27023846]; MRPL24 (IntAct/CORUM) [PMID 14681386, 14681455, 25838379, 26789594, 27023846]; MRPL27 (IntAct/CORUM) [PMID 14681386, 14681455, 25838379, 26789594, 27023846]; MRPL28 (IntAct/CORUM) [PMID 14681386, 14681455, 25838379, 26789594, 27023846]; MRPL3 (IntAct/CORUM) [PMID 14681386, 14681455, 25838379, 26789594, 27023846]; MRPL30 (IntAct/CORUM) [PMID 14681386, 14681455, 25838379, 26789594, 27023846].
MRPS30 is in a complex with MRPL32 (IntAct/CORUM) [PMID 14681386, 14681455, 25838379, 26789594, 27023846]; MRPL33 (IntAct/CORUM) [PMID 14681386, 14681455, 25838379, 26789594, 27023846]; MRPL34 (IntAct/CORUM) [PMID 14681386, 14681455, 25838379, 26789594, 27023846]; MRPL35 (IntAct/CORUM) [PMID 14681386, 14681455, 25838379, 26789594, 27023846]; MRPL36 (IntAct/CORUM) [PMID 14681386, 14681455, 25838379, 26789594, 27023846]; MRPL37 (IntAct/CORUM) [PMID 14681386, 14681455, 25838379, 26789594, 27023846]; MRPL38 (IntAct/CORUM) [PMID 14681386, 14681455, 25838379, 26789594, 27023846]; MRPL39 (IntAct/CORUM) [PMID 14681386, 14681455, 25838379, 26789594, 27023846]; MRPL4 (IntAct/CORUM) [PMID 14681386, 14681455, 25838379, 26789594, 27023846]; MRPL40 (IntAct/CORUM) [PMID 14681386, 14681455, 25838379, 26789594, 27023846]; MRPL41 (IntAct/CORUM) [PMID 14681386, 14681455, 25838379, 26789594, 27023846]; MRPL42 (IntAct/CORUM) [PMID 14681386, 14681455, 25838379, 26789594, 27023846]; MRPL43 (IntAct/CORUM) [PMID 14681386, 14681455, 25838379, 26789594, 27023846]; MRPL44 (IntAct/CORUM) [PMID 14681386, 14681455, 25838379, 26789594, 27023846]; MRPL45 (IntAct/CORUM) [PMID 14681386, 14681455, 25838379, 26789594, 27023846]; MRPL46 (IntAct/CORUM) [PMID 14681386, 14681455, 25838379, 26789594, 27023846]; MRPL47 (IntAct/CORUM) [PMID 14681386, 14681455, 25838379, 26789594, 27023846]; MRPL48 (IntAct/CORUM) [PMID 14681386, 14681455, 25838379, 26789594, 27023846]; MRPL49 (IntAct/CORUM) [PMID 14681386, 14681455, 25838379, 26789594, 27023846]; MRPL50 (IntAct/CORUM) [PMID 14681386, 14681455, 25838379, 26789594, 27023846]; MRPL51 (IntAct/CORUM) [PMID 14681386, 14681455, 25838379, 26789594, 27023846]; MRPL52 (IntAct/CORUM) [PMID 14681386, 14681455, 25838379, 26789594, 27023846]; MRPL53 (IntAct/CORUM) [PMID 14681386, 14681455, 25838379, 26789594, 27023846]; MRPL54 (IntAct/CORUM) [PMID 14681386, 14681455, 25838379, 26789594, 27023846]; MRPL55 (IntAct/CORUM) [PMID 14681386, 14681455, 25838379, 26789594, 27023846].
MRPS30 is in a complex with MRPL57 (IntAct) [PMID 14681455, 25838379, 26789594, 27023846]; MRPL58 (IntAct) [PMID 14681455, 25838379, 26789594, 27023846]; MRPL9 (IntAct/CORUM) [PMID 14681386, 14681455, 25838379, 26789594, 27023846]; MRPS10 (CORUM) [PMID 14681386]; MRPS11 (CORUM) [PMID 14681386]; MRPS12 (CORUM) [PMID 14681386]; MRPS14 (CORUM) [PMID 14681386]; MRPS15 (CORUM) [PMID 14681386]; MRPS16 (CORUM) [PMID 14681386]; MRPS17 (CORUM) [PMID 14681386]; MRPS18A (IntAct/CORUM) [PMID 14681386, 14681455, 25838379, 26789594, 27023846]; MRPS18B (CORUM) [PMID 14681386]; MRPS18C (CORUM) [PMID 14681386]; MRPS2 (CORUM) [PMID 14681386]; MRPS21 (CORUM) [PMID 14681386]; MRPS22 (CORUM) [PMID 14681386]; MRPS23 (CORUM) [PMID 14681386]; MRPS24 (CORUM) [PMID 14681386]; MRPS25 (CORUM) [PMID 14681386]; MRPS26 (CORUM) [PMID 14681386]; MRPS27 (CORUM) [PMID 14681386]; MRPS28 (CORUM) [PMID 14681386]; MRPS31 (CORUM) [PMID 14681386]; MRPS33 (CORUM) [PMID 14681386]; MRPS34 (CORUM) [PMID 14681386].
MRPS30 is in a complex with MRPS35 (CORUM) [PMID 14681386]; MRPS5 (CORUM) [PMID 14681386]; MRPS6 (CORUM) [PMID 14681386]; MRPS7 (CORUM) [PMID 14681386]; MRPS9 (CORUM) [PMID 14681386].